Organism: Homo sapiens
Source: ChEA3 tissue library, circulatory
Content: genes co-expressed with the factor in samples of this tissue

Co-expressed genes (300):
PGR, PRDM16, FITM2, NIBAN1, RCAN2, SNX18P3, DMD, FGF1, RABGAP1L, DSP, RP11-795J1.2, UBE2L2, SVIL, MYH11, RPL31P20, MB, EPM2A, CORIN, ANO5, CACNA1C, PPP1R12B, PALM2AKAP2, PRKAA2, RP11-701H24.9, JPH2,
FHOD3, SPTB, MAOB, BCO2, CASQ2, PGAM2, RP11-420K10.1, TNS1, CYP2J2, ZNF559-ZNF177, ERBB4, SLC25A4, DPY19L2P1, ZNF676, SORT1, PDE4DIP, SLC5A1, SOX6, POPDC2, HACD1, TRDN, FYB2, DPY19L2, PLA2G5, AKAP19,
SYDE2, HRNR, EEF1DP3, PDE3A, PLEKHG3, SYNPO2L, SLC8A1, TTN, SGCD, PGM5, RYR2, LRRC77P, AOPEP, ADCY5, TNNT2, CH17-472G23.4, AP000857.2, TTLL7, PLCB4, STYXL2, MYOT, PKP2, PLEKHA7, CMYA5, AKAP6,
PRELP, MAPK4, SYNPO2, ESRRG, ZNF106, RSU1P3, ARHGEF9, CDK18, PARM1, CHRM2, NEBL, HEYL, APOBEC2, TBX20, ASPG, ZNF549, CLIC5, MPP3, INPP4B, UBR3, CHPT1, USH2A, RP11-415I12.2, KRT18P60, GPRASP1,
ARHGAP5, C1orf105, TNNI3K, RP11-588F10.1, RRAGD, AC004076.7, FABP3, CKMT2, ZNF483, HSPB3, SYNPR, MYOZ2, PLEKHM3, TCAP, SORBS1, DES, TLCD4, HLF, WNK2, IGSF9B, SLC27A6, ZNF808, SORBS2, RP11-812D23.1, RGS6,
ZNF471, LDB3, RP4-597J3.1, LRRC53, GUCY2C, SLC4A3, ADPRHL1, ACOT11, SHC4, PCGF5, RNF207, ZNF91, TMOD1, ACTN2, RANBP3L, NMRK2, C8orf34, EGF, PIP5K1B, DGKG, CTNNA3, RBFOX1, ID4, SRL, APOD,
FPGT-TNNI3K, DTNA, AC013461.1, SMPX, PFKFB2, PXDNL, MYL3, HP, FBXO32, ITGA1, ART3, ZNF204P, CACNB2, SYNE1, IDS, RP11-256K9.1, HRC, NTRK3, ATP2A2, CCND2, NBEA, PDLIM5, ANK2, HSDL2, KCNA5,
PDZD2, GPR52, TNNC1, SYNM, HDAC9, COBL, MYH7, VN1R1, TPRXL, ZNF75BP, CBX7, CHRNA2, UNC45B, MYOM2, SPHKAP, ZNF528, ADCY1, ACE2, RP11-245G13.1, ASH1L, TATDN2P1, POTEC, KIF21A, SLMAP, IFIT1B,
RNF180, RP11-597M17.2, CLGN, SLC41A1, MUC20, PLCL1, CA1, TECRL, MLIP, DLG2, CCDC141, ATRNL1, LARGE1, RPL3L, MYOM3, FBXO40, C10orf71, ASAH1, UBE2V1P7, ABAT, CFL1P3, GABRA4, MYOM1, SMIM8, CECR7,
MICAL3, OBSCN, PPM1L, SLC25A27, GDAP1L1, MYBPC3, MYL7, KCNJ8, QRFPR, PCDHGA5, MTND1P16, ITGA9, GPR17, ZNF415, ZNF44, CCSER1, BEST3, PLN, RP11-241F15.10, ASB2, PPP1R9A, SMYD2, ABCC5, L3MBTL4, YBX1P3,
KCNQ3, EPHX2, AF121897.4, POF1B, RP11-220I1.4, LAMA2, CCDC160, RP4-809F4.1, RP11-648L3.1, TRIM55, VPS13B, FGGY, KCNIP2, NHLRC2, BMP2KL, SLC2A3P2, MAGI2, PIK3R1, CAPS2, SETMAR, ST8SIA5, GALR1, ATP1A2, ZNF529, CKM,
BMPR1A, NECAB1, PCDHGB9P, OR51B2, HEMK2, ADAM20, SLC25A12, UHRF2P1, CCDC83, PPARGC1B, ZNF154, RP11-453N18.1, NDUFS1, RP11-56H7.2, EXOC6B, PARGP1, KBTBD12, RP11-96A1.4, CYP4F11, NDRG2, B3GALT2, ZC3H6, TBX5, GRIA1, COQ8A

Transcription factor: ZNF728 (zinc finger protein 728)
